positive regulation of cysteine-type endopeptidase activity (GO:2001056)
Caenorhabditis elegans, WormEnrichr library Coexpression Predicted GO Biological Process 2018

Set type: genes predicted for the term from their co-expression with genes already linked to it

Genes (120):
- such-1 (Suppressor of spindle checkpoint defect 1)
- hcp-4 (HoloCentric chromosome binding Protein)
- cpg-2 (Chondroitin proteoglycan-2)
- puf-8 (PUM-HD domain-containing protein)
- cye-1 (G1/S-specific cyclin-E)
- ima-1 (Importin subunit alpha-1)
- cpb-3 (Cytoplasmic polyadenylation element-binding protein 3)
- cgh-1 (ATP-dependent RNA helicase cgh-1)
- algn-8 (Dolichyl pyrophosphate Glc1Man9GlcNAc2 alpha-1,3-glucosyltransferase)
- sep-1 (Separin homolog sep-1)
- clk-2 (Telomere length regulation protein clk-2)
- chl-1 (ATP-dependent DNA helicase chl-1)
- asb-1 (ATP synthase F(0) complex subunit B1, mitochondrial)
- rga-3 (Rho-GAP domain-containing protein)
- C34B2.3 (Protein kinase domain-containing protein)
- F23C8.8 (Protein kinase domain-containing protein)
- sdha-2 (Succinate dehydrogenase)
- hcp-2 (HoloCentric chromosome binding Protein)
- F30F8.10 (N-alpha-acetyltransferase 60;histone acetyltransferase)
- scc-1 (Sister chromatid cohesion protein 1)
- hcp-1 (HoloCentric chromosome binding Protein)
- ppw-1 (Piwi domain-containing protein)
- ima-2 (Importin subunit alpha-2)
- rme-2 (EGF-like domain-containing protein)
- T09F3.2 (uncharacterized protein)
- nos-1 (Nanos-type domain-containing protein)
- samp-1 (Transmembrane protein 201 homolog)
- rrf-3 (RNA-directed RNA polymerase)
- cyp-31A2 (CYtochrome P450 family)
- ect-2 (Protein ECT2)
- spd-1 (Protein regulator of cytokinesis 1)
- gla-3 (C3H1-type domain-containing protein)
- elli-1 (Enlarged germline granules protein 1)
- zwl-1 (Protein zwilch homolog)
- F52C6.3 (Ubiquitin-like domain-containing protein)
- asfl-1 (putative histone chaperone asf-1-like protein)
- sqv-2 (Beta-1,3-galactosyltransferase sqv-2)
- cin-4 (DNA topoisomerase-like protein cin-4)
- xpa-1 (XPA C-terminal domain-containing protein)
- fsn-1 (F-box/SPRY domain-containing protein 1)
- xpf-1 (DNA repair endonuclease XPF)
- cul-3 (Cullin family profile domain-containing protein;Cullin neddylation domain-containing protein;Cullin-3)
- sun-1 (Sun domain-containing protein 1)
- klp-19 (Kinesin-like protein klp-19)
- plk-2 (Serine/threonine-protein kinase plk-2)
- puf-5 (Pumilio domain-containing protein 5)
- pgap-1 (GPI inositol-deacylase)
- zyg-9 (Zygote defective protein 9)
- him-3 (HORMA domain-containing protein)
- snpc-1.2 (SNAPc (Small Nuclear RNA Activating Complex) homolog)
- rnp-8 (RRM domain-containing protein)
- chin-1 (Chimerin 2)
- mre-11 (Double-strand break repair protein mre-11)
- wee-1.3 (Membrane-associated tyrosine- and threonine-specific cdc2-inhibitory kinase wee-1.3)
- tbc-20 (Rab-GAP TBC domain-containing protein)
- cpg-1 (Chondroitin proteoglycan 1)
- puf-3 (PUM-HD domain-containing protein)
- dna-2 (DNA replication ATP-dependent helicase/nuclease DNA2)
- mut-14 (RNA helicase)
- cpb-1 (Cytoplasmic polyadenylation element-binding protein 1)
- wrn-1 (ATP-dependent helicase wrn-1)
- prg-1 (Piwi-like protein 1)
- npp-9 (Nuclear Pore complex Protein)
- dro-1 (Protein Dr1)
- htp-1 (HORMA domain-containing protein)
- mex-1 (C3H1-type domain-containing protein)
- apx-1 (Anterior pharynx in excess protein 1;Delta-like protein;EGF-like domain-containing protein)
- gld-3 (Defective in germ line development protein 3)
- msh-6 (DNA mismatch repair protein)
- fkb-6 (peptidylprolyl isomerase)
- spe-6 (Serine/threonine-protein kinase spe-6)
- acly-2 (ATP-citrate synthase)
- tsen-54 (tRNA-splicing endonuclease subunit Sen54 N-terminal domain-containing protein)
- oma-2 (CCCH-type zinc finger protein oma-2)
- exos-4.2 (Exoribonuclease phosphorolytic domain-containing protein)
- gtf-2H3 (General transcription factor IIH subunit 3)
- wago-4 (Argonaute protein wago-4)
- rpt-1 (26S proteasome regulatory subunit 7)
- cdc-48.1 (Transitional endoplasmic reticulum ATPase homolog 1)
- atx-3 (Ataxin-3 homolog)
- hrde-1 (Argonaute protein hrde-1)
- spe-5 (V-type proton ATPase subunit B 2)
- K12D12.5 (RNase H domain-containing protein)
- dhhc-6 (Palmitoyltransferase)
- mex-5 (Zinc finger protein mex-5)
- rpn-5 (PCI domain-containing protein)
- gld-1 (Female germline-specific tumor suppressor gld-1)
- ife-3 (Eukaryotic translation initiation factor 4E-3)
- gfat-1 (glutamine--fructose-6-phosphate transaminase (isomerizing))
- kca-1 (Kinesin Cargo Adaptor)
- gpd-4 (Glyceraldehyde-3-phosphate dehydrogenase 4)
- rpl-11.1 (Large ribosomal subunit protein uL5A)
- cnnm-4 (Metal transporter cnnm-4)
- rpn-6.2 (putative 26S proteasome regulatory subunit rpn-6.2)
- mtcu-1 (TrmE-type G domain-containing protein)
- zipt-7.1 (Zinc transporter zipt-7.1)
- F26F2.7 (Protein TAPT1 homolog)
- cas-2 (C-CAP/cofactor C-like domain-containing protein)
- M01F1.9 (Arrestin_N domain-containing protein)
- pold-1 (DNA polymerase delta catalytic subunit)
- csr-1 (Piwi domain-containing protein)
- gfat-2 (glutamine--fructose-6-phosphate transaminase (isomerizing))
- exo-3 (DNA-(apurinic or apyrimidinic site) endonuclease;exodeoxyribonuclease III)
- htp-3 (HORMA domain-containing protein)
- C17G10.1 (uS12 prolyl 3-hydroxylase)
- tdpt-1 (5'-tyrosyl-DNA phosphodiesterase)
- mut-7 (Exonuclease mut-7)
- hmg-12 (High mobility group protein hmg-12)
- cpar-1 (Histone H3-like centromeric protein cpar-1)
- R05H5.4 (Tyrosine-protein kinase)
- acl-13 (Acyltransferase C-terminal domain-containing protein;Phospholipid/glycerol acyltransferase domain-containing protein)
- chk-1 (Serine/threonine-protein kinase chk-1)
- egg-4 (Inactive protein-tyrosine phosphatase egg-4)
- Y57A10A.31 (RING-type domain-containing protein)
- hpr-17 (uncharacterized protein)
- F45G2.9 (rRNA methyltransferase 2, mitochondrial)
- mlst-8 (Target of rapamycin complex subunit lst8)
- let-99 (Protein let-99)
- cyp-31A3 (CYtochrome P450 family)
- swah-1 (ANK_REP_REGION domain-containing protein)
